pineoblastoma
Homo sapiens, Rat Genome Database disease ontology annotations

A pineal gland neoplasm located in the brain.

Identifier: DOID:1664
Synonyms: pineal PNET; pineoblastomas
Parent terms: is a pineal gland cancer
Child terms with annotated genes: pineal parenchymal tumor of intermediate differentiation (2)
Evidence codes: IAGP association of genotype and phenotype

Genes annotated directly (5):
- BRAF (B-Raf proto-oncogene, serine/threonine kinase): IAGP from ClinVar PMID:14508525
- DGCR8 (DGCR8 microprocessor complex subunit): IAGP from ClinVar PMID:27993330
- DICER1 (dicer 1, ribonuclease III): IAGP from ClinVar PMID:19556464; IAGP from ClinVar PMID:25022261
- DROSHA (drosha ribonuclease III): IAGP from ClinVar; IAGP from ClinVar PMID:27993330
- PUF60 (poly(U) binding splicing factor 60): IAGP from ClinVar PMID:25741868

Further genes annotated to more specific terms (2):
ATRX, KBTBD4
